Psalmopoeus reduncus: curated Gene Ontology annotations
Source: UniProt-GOA
Evidence codes: EXP inferred from experiment

extracellular region (cellular component, GO:0005576)
- A0A1S4NYE8 (Beta/delta-theraphotoxin-Pre1a): located in, EXP PMID:28428547
